# DNA strand elongation involved in mitotic DNA replication

Organism: Candida albicans SC5314
Source: Gene Ontology annotations
Aspect: biological process
Evidence codes: IBA biological aspect of ancestor; IEA electronic annotation

Any DNA strand elongation involved in mitotic cell cycle DNA replication.

Genes annotated directly (3):
- PSF1 (DNA replication protein): acts upstream of or within, IEA | involved in, IBA
- PIF1 (DNA helicase): acts upstream of or within, IEA
- POL2 (DNA polymerase epsilon catalytic subunit): acts upstream of or within, IEA

Further genes annotated to more specific terms (2):
- POL30 (proliferating cell nuclear antigen)
- POL3 (DNA-directed DNA polymerase delta)

Identifier: GO:1902983
Synonyms: DNA strand elongation involved in mitotic cell cycle DNA replication
Parent terms: is a DNA strand elongation involved in nuclear cell cycle DNA replication; is a mitotic cell cycle process; part of mitotic DNA replication
Child terms with annotated genes: mitotic DNA replication lagging strand elongation (2); mitotic DNA replication leading strand elongation (1)
